von willebrand factor levels
Homo sapiens, Harmonizome dataset GAD Gene-Disease Associations

Is a quantification of von Willebrand factor (vWF) is a blood glycoprotein involved in hemostasis. It is deficient or defective in von Willebrand disease and is involved in a large number of other diseases, including thrombotic thrombocytopenic purpura, Heyde's syndrome, and possibly hemolytic-uremic syndrome.[1] Increased plasma levels in a large number of cardiovascular, neoplastic, and connective tissue diseases are presumed to arise from adverse changes to the endothelium, and may contribute to an increased risk of thrombosis. (Experimental Factor Ontology, EFO_0004629)

Set type: disease
Association: gene-disease associations curated from genetic association studies
Measurement: genetic association by data aggregation from genome-wide association and other genetic association studies

Genes (3):
ABO, ADRA2A, VWF
